Organism: Homo sapiens
Source: Orphanet rare diseases and associated genes

Associated genes (1):
- MPZ (myelin protein zero): disease-causing germline mutation(s), PMID:20301462

Disease: Autosomal dominant Charcot-Marie-Tooth disease type 2I
A form of axonal Charcot-Marie-Tooth disease, a peripheral sensorimotor neuropathy, characterized by a late onset with severe sensory loss (paresthesia and hypoesthesia) associated with distal weakness, mainly of the legs, and absent or reduced deep tendon reflexes.
Identifier: ORPHA:99942
Parent terms: is a Autosomal dominant Charcot-Marie-Tooth disease type 2
